Compound: Demecolcine
Species: Homo sapiens
Database: DSigDB
Evidence: PubChem bioassay activity

Targets (2):
- GMNN (geminin DNA replication inhibitor): Potency 0.075 uM; Potency 0.1189 uM
- STK33 (serine/threonine kinase 33)
